# ZNF580 (zinc finger protein 580) (part 1 of 4)

Organism: Homo sapiens
Source: GTRD 20.06
Method: at least one ChIP-seq meta-cluster of the factor in the promoter, -1000 to +100 bp from the transcription start site

Bound genes (11220):
TPST1, TTYH1, SIX5, ANKRD50, ACACA, CXCL12, SF3B5, GTF2B, SNX3, PBDC1, ATF6-DT, BCKDK, AC022400.4, LRRC47, RAB5A, CD151, KLHL42, GALK2, ANKRD54, ENSG00000225446, GET4, ZNF816-ZNF321P, GK, SSBP1, NOAZFP,
LIMK1, HNRNPA3, HMGN2, TMEM87B, NDUFC2, ZNF354A, SSU72, CES2, ZSWIM6, LOC124900275, HLA-DMA, NAA60, KIAA0319, MAPK6, EEIG1, ZNF442, CISTR, FEN1, PDPR2P, RPL26, RNA5SP237, NEK11, PANK3, SH3PXD2B, ZCCHC10,
PIGB, SCRIB, NBPF19, IMP4, FSD1, SEPSECS, PDIA5, ZNF704, EVI5L, SNX1, AL117379.1, TOLLIP-DT, MIMS1, TSFM, LOC729732, SLC9A1, SCO1, ZNF280B, ATP9A, DHX9, RCC1, AC009720.1, DBT, TM4SF1-AS1, NCKIPSD,
KIFC2, ZNF547, CACNG8, CIB2, NACC2, MIR4530, TMEM259, SNHG3, MORN3, OSGEPL1-AS1, CCDC125, AC010205.1, MRPL47, ODC1, CSNK1A1, ZNF850-DT, RPL23AP8, ZNF664, AURKAIP1, ARMCX5, SENP5, MRPL24, SMPD2, ENSG00000272888, IRF2BP2,
CHEK2, ENSG00000245059, CCNY, MRPL54, JRK, TMEM243, AUNIP, KCNIP3, TRAIP, CDC37L1-DT, KPTN, ENSG00000257355, PTPN2, EIF4E, UPP2, RPL4, ICMT-DT, SETD1B, BRD3OS, NFIC, ENSG00000278077, DNM3, FRG1CP, ZNF516, ARL14EP,
DNAH10, PSME3IP1, GAS5, MEIS2, ITPRIP, KIF5B, ZDHHC20, ERP29, RIGI, AC008735.2, RFWD3, AL356310.1, ENSG00000262481, ENDOV, NELFCD, IFT25, RN7SL621P, RN7SL346P, ENSG00000262633, GPKOW, NBEA, AOPEP, MMS19, ENSG00000231793, FAM81A,
HGH1, SRFBP1, AC117394.2, TRAPPC2L, ERCC5, HMG20B, DMWD, HPX, CCDC192, PINX1, MLLT1, HIF1AN, CHD4, BCCIP, FBXO24, C14orf119, ITGAV, NR1D1, KXD1, ZCCHC9, POLDIP3, MIR4435-2HG, SPAG1, ADD3, SPATA33,
GEMIN8, LRIG1, TLX2, HDHD3, LRPAP1, ENSG00000258256, APOOL, SPCS3, EAPP, CLPP, NUP93-DT, PRO1804, PIH1D2, ENSG00000234535, TRAFD1, FOXP4-AS1, ENOSF1, AL133551.1, ENSG00000204860, SDHAF2, GABBR2, CDCA2, NAA35, ZNF337-AS1, GHET1,
TTC34, SRF, FBXL4, LATS1, LURAP1L-AS1, AP3B1, MRFAP1L1, CAMLG, AC015912.3, UBE2G2, GOLGA3, CD247, IFTAP, WEE1, EMC1, ACP2, NFIB, EIF3E, MMS22L, PTK2, TAF4B, CCN1, PSMD8, PTPRU, TSPAN9,
CLDND2, AC243547.2, SNORD15A, ATP6V1G1P5, MUL1, DNAAF3, TIGD6, ENSG00000176700, CENPA, CAND1, TRMT6, ENSG00000226386, CTU2, RPL10, POU3F1, MRTFA, ENSG00000251131, MATK, SSR1, ENSG00000223478, SHCBP1, C1orf56, ELF1, AL139412.1, RNU2-31P,
TXNDC5, LOC124900430, ENSG00000260927, UMPS, ACVR1, RBM26-AS1, SMARCA2, ZC3H12A, ZNF599, HSPA2-AS1, ITGA9, SNORA21, ATF5, PRPF40A, FBRS, ANKRD40, ANKRD34C-AS1, VNN3P, RBM18, ZNF181, GLYCTK, STK40, ERAP1, ENSG00000265888, TXNDC16,
CES1, ZNF367, ENSG00000238123, ENSG00000235944, SOBP, TMEM25, REP15, AL157400.3, LRRC75B, NRSN2-AS1, UBE4B, GRAMD1A, ENSG00000203441, ACOT7, PITPNC1, TM9SF1, TTI1, DFFB, ENSG00000205794, TECPR2, ENSG00000260219, CST3, H3-3B, TMEM72-AS1, SCG5,
PLD6, ENSG00000144455, AL590787.1, TMEM44, TFAM, FRAS1, AP001496.2, AP3M2, CMTM8, CDK9, RNF2, TSACC, ZFP36, GNS, FBLL1, POLR1H, SEM1, EEF1A1P23, FGA, ZNF337, CNTNAP5-DT, TSEN54, RMND1, CFAP70, HAUS5-DT,
IL11RA, WWP2, VPS13D, LINC01890, HOXB3, AL049648.1, EVI5, ARHGAP40, BSN, SARS2, ZNF839, HELLS, HBP1, RPS6KA3, SRSF6, SIPA1L1, POM121C, ZBTB46, LOC124904242, RASSF7, PHF21A, ENSG00000260173, AC063962.1, SAMTOR, COQ8A,
THG1L, PFKFB3, TMEM65, TRIM13, SLF2, CHRNA4, ENSG00000266036, LINC01843, NADSYN1, COPS8-DT, PDE4DIP, DMAC2L, SLC38A9, SEC23B, RPAP2, NECAB3, LINC01278, GBA2, TFDP1, RAD23A, ATM, LINC00917, AC040914.1, STK17A, RPS16,
NEU1, PNP, CPLX2, RIOX1, MIR3155A, OGG1, C17orf58, ZNF385D-AS2, MIR3199-2, ZGPAT, TMEM107, CEP41, POLE4, CIAPIN1, XRCC1, TESK2, RACK1, STEEP1, GLS2, SGO2, RN7SKP130, AL139288.1, PRR3, DIMT1, CCNB1,
CLNS1A, MBNL3, ENSG00000276538, MT1F, MTRF1L, KIAA1614, SEC23IP, GJA1, MESD, DIABLO, NOA1, KRR1, HS2ST1, KAT8, SUMF2, ENSG00000260657, MIR5588, PSMG3-AS1, ENSG00000231881, WASHC5, ACOX2, ANKRD36, TSC1, ENSG00000267335, KANSL1,
SPAST, RPP40, LDLRAD4, FBXO9, ARRDC1-AS1, COPE, ZWILCH, STOX1, PHGDH, NCAPH2, TTLL9, ARID4B, ENSG00000273062, LYAR, CIAO1, RBM14-RBM4, FAM27C, AL356488.2, IL6ST, GLI3, ENSG00000262099, CCN2, ENSG00000260537, ZNF16, TOP3A,
CCDC42, LOC102723305, ILKAP, PEMT, VIRMA-DT, ZMIZ1, GTPBP1, UBQLN4, SLC25A36, SSH2, MOB3B, RRAGB, CSAD, NANP, AL359182.1, ZNF185, PRKAA1, NDUFS7, KIAA0753, PLA2G6, KDELR1, SATB2, SCN1A, COQ4, KIRREL3,
MYO1B, AXDND1, AC012615.1, TRMT1L, MARS2, MCUR1, RDH11, MEX3D, IDH3B, DENND2C, RBFOX2, C1orf174, SPATA41, PHF14, SLC2A3, AVL9, FRRS1, NUFIP2, ENSG00000280302, B4GAT1-DT, APPL1, SKA3, USF1, AL121906.1, C1orf53,
ATOX1, ENSG00000250362, DHRS4, AC003101.2, SLC41A2, AC116036.2, CSMD3, PTDSS2, SEH1L, PSMG4, AVPI1, RIPK2, ZNF343, CDKL3, FCF1, KLHDC8B, GNL3, PSMA3-AS1, ISCU, RPS19BP1, SEZ6, DNAJC28, ENSG00000259080, NBPF3, ENSG00000279865,
SNX10, TRMT61A, CISD1, PAK1IP1, CENPU, RBM12, URB2, ENSG00000269303, AGK, ENSG00000180385, CDIPT, EP400P1, CTSC, MTRES1, NT5DC3, ANKZF1, EBPL, NEK2-DT, SLC22A5, LINC00863, CBLB, METTL13, NICOL1, DUS3L, ADAMTS9,
GRWD1, NETO2, ENSG00000273179, RNVU1-19, ZRANB2-DT, SDCBP2, UBL5, RNF168, CREB3L2, ENSG00000242242, DST, MAPK7, ENSG00000249673, PYCR2, AC020931.1, LINC02029, ENSG00000266673, EME2, MORC2, ENSG00000260000, DPP3, SAP30-DT, HOMEZ, AC010487.3, RNU6-927P,
ZBTB26, AP1B1, STIMATE-MUSTN1, MCOLN1, MIR3928, CCBE1, ELP4, PLPP3, EFCAB7, RPL12, H6PD, SRCIN1, SEC22B, SH2B3, CMC1, MACROD1, TIRAP, ADAMTS17, RNU1-1, HACD1, GALNT12, FBXL9P, AC099508.1, ZNF584, UQCRFS1-DT,
CCDC88A, ACAD9, VWA5B2, ZNF274, HLA-F-AS1, SPINK1, WDFY1, ZBTB10, HSPA8, NDE1, MIAT, RDH10-AS1, LINC01484, ZNF565, MAFTRR, ICMT, SASH1, ENSG00000238058, H1-4, PRMT1, RPS11, CLASP2, ENSG00000264545, CDK6, ASH1L,
OARD1, ENSG00000280331, OTUD3, MRPL14, GNL1, FRA10AC1, PHPT1, HSPBAP1, ETV2, DDX3Y, PHYHIPL, MIR6737, PXMP2, KMT2B, BATF3, ENSG00000196826, TBC1D19, MIF4GD-DT, MYH7, LOC124904613, AKT2, L3MBTL4, ENSG00000267852, HNRNPDL, C11orf24,
TNPO2, SIK2, YPEL2, DELE1, SMG1P1, ENSG00000257808, PIMREG, PACS1, ENTPD1-AS1, NIPSNAP3B, TNRC6B, ENSG00000259738, NACA, CGB7, ENSG00000271741, EXOG, ACTN4, GH1, GATAD1, SAGE1, ENSG00000178882, ZSCAN22, ZKSCAN4, ENSG00000259088, AANAT,
RAE1, HMOX1, SMCR8, PEX39, LINC00339, INPP1, WSCD1, EIF5B, CSRP1, RNVU1-7, PTCD3, GADD45GIP1, CCNI, HAUS5, NIPAL1, FOXQ1, MIR4999, ZWINT, KANTR, DCAF12, MSI2, CRTC2, COA6, RAP1GAP, POLR2D,
DUSP9, L3MBTL1, ENSG00000227790, PSMB1, TPCN2, UBR1, NUBP1, AADAT, ZNF644, KLF11, DET1, GSKIP, ENSG00000254929, NDUFAF2, ENSG00000228201, SEC14L1, STARD9, PIK3R3, CS, RNU4-39P, THUMPD3, MAP2K2, SLC35D4, GTF3C4, RTN4RL1,
WDR18, CCDC88C-DT, ANKRD28, HNRNPH1, DDX18, MTG2, AL450992.1, KLHDC3, CHMP7, VARS1, AC010335.1, ROBO1, DDX42, RANBP3-DT, MAP3K7, PNPO, RNU6-8, ENSG00000228144, FNTA, TBC1D12, TJAP1, PCGF2, MCM7, LRP4-AS1, CKAP2,
LARS2, HMGN1, THAP8, KRT8, MIR6781, HFM1, DDIAS, TNPO3, SDCBP, CAPZA2, PVR, ENSG00000237888, VAPB, GRHPR, RPL32, ITGA1, NRBF2, SLC9B1, LOC100289230, VMAC, SLC4A8, ABCC12, MTRF1, TMEM209, SMIM14-DT,
CDT1, CDK7, ENSG00000250938, TSEN15, ACYP1, ZNF250, S100P, BRCC3, FBXW8, ZNF606-AS1, PPP1R15A, TSSC4, MORC3, SMOX, AP001107.5, GEMIN2, HILPDA, RNASE4, TOR1AIP1, FAAP100, ENSG00000272617, ENSG00000283619, PGGT1B, EIF3F, GBA1,
UGCG, UQCC3, ITGB5, CLN3, PLSCR4, PHB1, LINC00324, CKAP2-DT, ENSG00000170919, VPS26C, NAGK, CERT1, LOC101929657, ENSG00000225173, SMIM7, TZMP1, TMEM200B, OSCP1, NGRN, EME1, ALG14, AL138895.1, NUTF2, AGBL5, TRMU,
RDM1, COMMD1, CCAR1, FNIP2, ZSCAN30, TTC23L-AS1, XKR6, INTS14, DNAAF3-AS1, FAN1, MRPS16, FMNL3, RNF103, POP1, NKPD1, SLCO4A1, BCR, DISP2, TXN2, GLB1L, NFXL1, ENSG00000228616, NUSAP1, CSNK1G3, ENSG00000283151,
CD300LG, ZNF496, BRK1, METTL2B, MTCP1, ZCWPW1, PRP4K, DYNC1H1, BDNF, ENSG00000271888, SMCO4, MFF, CUL4B, TGDS, SLC13A3, TRIM4, RNA5SP477, GON4L, KATNA1, ABCF3, AC007250.1, DCXR-DT, STAP2, JPT1, SLC11A2,
TAF7, QARS1, C11orf71, RPS19, E2F3, AC137590.2, ENSG00000261832, CAGE1, AP1G2, VANGL2, SERPINA12, MIEF1, GDF15, AC103952.1, MACF1, ZNF276, UBFD1, MRPS14, CORO7, MOB3A, AC211476.2, RPH3A, HS6ST1, TRIM23, DYRK3,
MPZL2, IL18R1, ARHGAP15, FASTKD4, CYB5D1, RPIA, ANKRD36C, ENSG00000260778, CORO1B, APOA2, ZNF254, CHMP6, LINC00112, SIRT7, PLPP5, SNORD59A, ADAT2, MUS81, PDS5A, PELO, ZNF7, ZNF491, AL020996.1, LINC01779, SNX30,
PSMB5, RAB11FIP4, FMR1, DCUN1D2, LIN52, GAR1, ITIH2, TMC7, ENSG00000235586, GRIK4, BLTP3B, SFR1, CFL1P1, SDC4, SCNN1G, MAT2B, PEX10, WHAMM, PLEKHM1, RAB31, AC005486.1, ENSG00000267952, UTP3, PKN3, PRKD3-DT,
GM2A, RAMP1, ARCN1, RNH1, TRAF3, PIAS1, ARMH4, ENSG00000256646, FLRT3, UBA52, CAMK2G, LOC100507250, DMAP1, DAAM1, CTNNA1-AS1, VSTM2L, CASP7, DNAJC24, PSEN1, METRN, RNU6-433P, TYK2, ZFAND2B, AP000781.1, EIF5A2,
ENSG00000267750, FGFR2, AC103591.3, PDLIM1, AOC2, CDC20, ANAPC13, ENSG00000226803, ZNF180, ARHGAP24, APOA1, ENSG00000237668, ENSG00000166848, ENSG00000273154, CYTH1, WDR1, ENSG00000266575, STRAP, NFYB, ENSG00000229666, RANBP3, AC012366.1, ENSG00000257341, RHOD, AP001412.1,
HSPB1, GRIA2, PPARGC1A, ETV3, CHMP4B, GALNT2, ENSG00000279546, DSTN, ENSG00000235790, GPT2, PLK4, CCT7, SEPTIN9, RAD9A, ZNF189, ENSG00000258457, LTV1, MARCKS, FRMD4B, MAP3K13, LRP12, NCSTN, TRUB2, AC010654.1, AC009093.2,
PTPN23-DT, AC100835.1, MAP2K5-DT, TBK1, TAF3, FAM117B, PRAME, WDR77, PPIL3, RFC1, LRRC42, DYNLT4, CSNK2A2, CLDN16, RRP12, BIRC6, PGC, LINC02593, NUP188, CSTF3, CYC1, PRKAG2, N4BP1, RAPGEF3, RPL11,
SOX13, SNORD60, ZNF530, NDRG3, NEK4, PRDX2, ENSG00000248334, RNU5B-1, ZNF433, RBM39, P2RX6, LINC01844, ANKS3, DDX59-AS1, ENSG00000229421, SARDH, PURG, NOCT, GBF1, POLR2E, NUPR1, GUCY1A2, CHD1, HIRIP3, SIX4,
RAB3D, AC068205.2, EEF1A1, DHX40, ENSG00000236519, DDX19A-DT, AKAP1, LINC02268, RNY4P10, MRPL39, BAZ2B, PER1, PLK5, NUDCD2, AP001363.2, UBTF, XPO1, RNF44, SERPINB8, MAP1LC3B, PPP2R2A, MET, QTRT1, AC017104.1, ENSG00000174840,
LOC124903931, NBAS, ATAD3A, EPCIP-AS1, GOLIM4, MIEN1, GGNBP2, AC011379.1, SENP3, ENSG00000257830, GALNT1, CPAMD8, AGAP1, EOGT, PFKFB4, TRPV2, SGF29, RABEP2, ZBTB40, ACSL4, TRIM28, SLC26A11, ENSG00000234350, ERMP1, OFD1,
KCP, AC073896.4, SH3BGRL3, AC098934.4, DNAAF4, MAP4, HNF4A-AS1, PARP1, ZNF593, SMARCA1, PROSER1, AIMP2, RPL24, RARS2, PYURF, POLR1E, CEBPA, SYNCRIP, H4C2, COQ9, PPP4R3B, MTMR12, PFKM, ARHGAP5, ENSG00000268858,
RPS27L, FLAD1, RPL31, MST1R, SDAD1P1, ENSG00000259171, ZBTB35, CARMIL2, ENSG00000213228, ZSCAN31, PFDN4, SPA17, USHBP1, LOC124903567, SALL1, ENSG00000204685, RBP4, CTNNA1, CWC22, LRR1, ONECUT2, KAT2B, ENSG00000258674, CBFA2T3, CITED2,
SLC23A2, ASF1B, INHBA, ENSG00000255568, KHDC4, ATP6V1H, LINC02987, MIR4531, ENSG00000249846, MVK, USP40, PDK2, ENSG00000274874, HEXIM2, UNC119, CDCA8, COPS7A, LINC00662, ENSG00000260735, DAO, ZNF213-AS1, IFRD2, PABIR1, MIR3178, BCL2,
JSRP1, IGF2BP3, PDHB, MLH3, RASSF4, PPP1R13B, CYP2J2, TRMT1, SCRN1, MIR4525, SLC50A1, MZT2A, AC005329.2, H2AZ1, ARID3A, DEPDC1, SEC61A2, TOMM20, SDHAP1, RPS21, WDR35, PEX14, ZBTB1, NOL3, CLCN7,
ENSG00000280987, MAIP1, ACBD4, ENSG00000283528, POLR2K, DIAPH3, EHD4, DCUN1D5, HMOX2, CNOT7, LMBRD2, ZNF852, ENSG00000271380, ENSG00000227370, NUDT5, NUTM2A-AS1, ORMDL3, LRP6, RINL, AC015795.1, CMPK2, TFPT, POLR3B, CD99P1, CYP51A1,
GPANK1, SLC48A1, NDUFS8, GLIPR1L1, DCAF8-DT, ENSG00000254860, MAPKBP1, AC099524.1, E2F2, ESYT1, LHX3, DNMT3A, LINC01767, MCRIP1, MYL6B-AS1, SNRPD3, TMED5, ENSG00000280440, CADM1, CHKA, SOCS3-DT, RSRC2, ADAM11, PARPBP, ENSG00000257433,
PTGES2, PLEKHH2, ALOX12P2, MAPKAPK5-AS1, ADIPOR2, AC134043.2, LOC124900316, BLOC1S6, API5, DLG1, RABGAP1, ENSG00000253172, HOXD10, VAX2, ATP7B, PI4KA, LOC101927702, PSIP1, TUBA4A, PRKAB1, UFSP1, TRIM32, IFT70B, ODAD2, IFT74,
SLC47A2, CCDC116, PRODH2, PRSS16, SHLD3, HNRNPA1, SH3TC1, ENSG00000264527, WNT2B, NDUFS5, LOC101929488, ENSG00000280233, USP54, EOLA1, AGBL5-AS1, FBXL8, GAR1-DT, LRRC71, LMNTD2, CEBPZ, GPR199P, ENSG00000282996, GSAP, CHURC1, TTC39A,
ASB8, CSTPP1, DDX59, MAPRE2, ZCCHC4, AC010761.5, CDC50A, HEXIM2-AS2, PTPRG-AS1, B4GALT7, IMMP1L, AC133550.3, TTPAL, NFKBIB, PLEKHG2, TSC2, LINC02015, RPPH1, ZNF672, ENSG00000227110, FST, ADAM28, LMO4, TTC14, TMEM106A,
AL359710.1, SOS2, ZSCAN23, ENSG00000260526, ZNF790-AS1, CDH23, PSPC1, LINC00680, VWC2L, ENSG00000277072, MRPL46, ENSG00000277511, STEAP3, ST20-MTHFS, CSNK2B, ATP5PF, EBNA1BP2, FAU, NHERF1, PGM3, ENSG00000223653, RPL23AP79, PTPRO, VTA1, OSBPL11,
VPS29, PARP11, PRKCI, H2BC17, ENSG00000283245, S100A10, LETM1, MIR4519, PRCP, ENSG00000235042, IMPDH1, NLRC4, ENSG00000237265, TENT5B, VPS39, TMEM8B, PKP3, KRTCAP2, USP13, DLGAP5, SPRED1, PLIN3, RPS6KB2, CKS1B, PDK3,
DEPTOR, H2BC18, ENSG00000231294, RPRD1B, SNORA3A, LRRC37B, AL139099.4, ENSG00000270549, PXT1, ALDH1B1, FBXL6, SRSF10, SLC36A4, ITGB1BP1, AC010997.3, ENSG00000205534, NME4, CWC27, SCG2, SUCO, KLF7, ZBTB20, SLC14A2, PLAG1, BBOX1,
RING1, AC119427.1, ATP8B3, CLOCK, APPBP2, SHROOM1, RRAGC-DT, TRUB1, ENSG00000250264, RNF5, SETMAR, GLUD1, WDR82, ZNF836, ENSG00000124593, RPL23A, TPR, MSH5, AC024575.1, PCNX3, LOC124900193, HERPUD1, ZNF497, RN7SKP92, SLC60A2,
GIGYF2, ARPC3, ZNF432, GTF3C2-AS2, ZNF486, MTREX, AC025437.3, BCL6B, ENSG00000272662, PELATON, MIR7157, AC145285.2, KBTBD8, TCEA2, SMARCD1, CASP8, MTERF4, GNPDA1, DHRS4L2, PARG, RFNG, EIF4E2, ENSG00000166272, YY1, CCDC167,
TMEM98, C5orf15, ENSG00000266202, FKBP3, TMEM51, GBX2-AS1, BIN3, ACADM, ENSG00000245750, VMP1, PDE2A, ZNF398, GTF2IP4, OTOA, ZNF232, AC124276.1, TUBGCP3, CCT3, SPIRE2, FLII, HM13-IT1, SDHAF4, IQSEC1, AC008403.3, ATF7IP2,
AC091045.1, ZNF322, CFLAR-AS1, CCDC85A, ZNF519, RPL34-DT, SCIRT, ENSG00000274760, XRRA1, COPA, MYO1E, AC093512.1, BHLHA15, RPA3, ENSG00000230021, IGBP1, ENSG00000231154, WDR62, ENSG00000265758, DUSP1, ENSG00000272282, HMGA1, PAPSS1, ZNF554, MYSM1,
ENSG00000232098, AL357314.1, OIP5, YEATS4, NT5C3B, KPNA2, ENSG00000228274, ANGPTL4, ENSG00000255104, ENSG00000263293, POLR2C, RPL35, UMODL1, MPIG6B, SENP8, RAB11FIP3, PIGO-AS1, RPL37A-DT, PGM2L1, FAM241B, TAPT1-AS1, ADAM10, ELMO2, CAAP1, LCK,
AC025048.1, CASC2, METTL21A, BBS1, ENSG00000215790, ATP11A, ST6GALNAC6, ACTA2, USP6NL, DNLZ, ANKRD13A, QNG1, TAB1, LIX1L-AS1, ENSG00000279901, ATOH8, ZDHHC1, SLC25A51, SPG11, LOC105377329, CCDC51, UNC80, PANK1, RMP64, PAAF1,
AC008667.3, GTF3C6, NEMP2-DT, EDC3, ENSG00000270344, ATG13, HSBP1L1, ENSG00000267110, PPP2R3B, SLC9A3-OT1, ZNF341-AS1, LINC02693, LRRC37A5P, NMB, GJC2, AC005379.1, CALML4, LYPLA1, SYT5, ERGIC2, HOXA4, STARD4, FBXO38, SERPINH1, RC3H1,
L3MBTL2, ENSG00000272525, AL359711.2, PBK, CSNK2A1, TVP23C, ENSG00000272259, LINC01970, TPT1, ENSG00000259579, MAP2K7, DIDO1, CDON, OSBPL3, ARPC2, IPO9, SMG8, FUBP3, AMBRA1, TIMM9, ENSG00000270673, RABGEF1, ZNF397, NCKAP1, ZNF256,
AC008738.5, TMEM109-DT, FKTN-AS1, ENSG00000224093, AC079336.1, ARPC4, AC092431.1, EMID1, PDLIM2, COPS5, S100A4, CDH2, EIF4A1, GOLM2, UQCC1, NSD3, CDK6-AS1, GCA, RNA5SP19, MAN2B1, RPS6KB1, PRND, CAMKMT, PUS7, MAPK8,
AC074032.1, CDC37L1, TMEM70, AP1G1, AC004233.1, RAB29, SRPK2, FAM76A, RIC8A, TIMM50, RAB11FIP5, SLC7A5, NHLRC4, IER5L, LOC127814295, BIRC2, ZNF529, SPTB, MPPE1, ENSG00000227492, ENSG00000267699, DPAGT1, SLC6A12, MKRN2, ZNF223,
SIRT5, EMX1, GCNT2, PNPLA2, PTPA, SPHK1, BTF3, ERCC6L2, ENSG00000224321, ARIH2, TMEM14C, GRK6, RNF166, WDR25, GUSBP11, BAP1, LZIC, HINT3, RRP8, MAPK4, ZNF410, ZNF687-AS1, SPSB3, GATD3, EIF3G,
LMTK2, EIF4H, HIKESHI, PCBP2, CLDN7, OAZ1, CNTRL, DEPDC7, HEATR4, RHOA, FANCM, PPP1R9B, ENSG00000277324, BMI1, ANKDD1B, AKTIP, DLAT, MAST1, MINPP1, CENPS, BSN-DT, EPHA3, ENSG00000268230, DDAH1, ENSG00000237436,
CNOT4, ZNF619, TSKU, EIF2A, AC243571.2, PLXNA2, NMD3, ACTMAP, PEX5, MTERF3, MIR132, ENSG00000273297, ENSG00000248821, SLC25A21, PLEKHH1, MICU1, MRPL44, AMBP, COX15, MBLAC2, NDUFA5, AP002761.2, NDUFB10, ENSG00000273433, AC005759.1,
ATP5MFP1, TEDC1, PPP2R5A, CCDC77, PMS2, HTR5A, MAP7D1, FCHO1, EXOSC9, MTMR10, NFKBIL1, KIF22, COQ7, WDR59, ENSG00000252211, UBIAD1, SYDE1, AC024651.2, NRSN2, EIF4E3, MFGE8, TSC22D4, FOXA2, MAP2K3, FAM216A,
ENSG00000272410, HSPE1, RTF1, CSTF1, IL6R, FAM219A, WWC2, ENSG00000214369, RBL2, TIPE2, SPP1, TRIM67, TOMM70, FBF1, ENSG00000250247, LTN1, IPPK, ENSG00000196096, SERINC5, GSE1, CHSY1, CRIP1, ENSG00000261227, UBB, PEX12,
NUP54, MYLIP, RPS14, TMEM86B, GLRX3, NCEH1, RPS15A, ERICH6-AS1, ADCY6, CLINT1, TIMM23, ENSG00000240790, ZNF487, TCF25, CENPO, ENSG00000254054, SCN4B, C8B, LOC115308161, ENSG00000272146, F7, AC012358.3, MICU2, CDK4, CDC42,
SULT2B1, C12orf43, MPND, C18orf54, SDHC, LOC122526780, SOX9, VWA7, RNVU1-27, CHORDC1, RPL7L1, SMC4, CORO2A, DAPK2, CMTM7, ENSG00000250115, TLCD3B, CT75, CORO7-PAM16, AC020891.2, PTPN12, MAPK6-DT, ROBO4, ZNF782, ENSG00000259347,
TMEM198B, RNF170, ENSG00000272556, TMED2, PAXBP1, ENSG00000273171, MCRIP2, SLC39A3, ENSG00000259228, ENSG00000269755, SBNO1, POLL, CRIM1, TRIM24, DACH1, CPVL, ATF6, PHF3, RTL10, SLC71A1, ADM, ENSG00000269968, NKRF, ANKRD17-DT, BRI3,
PIP4K2A, SPHK2, ARL5A, PSMD3, ZNF253, NARS2, TMEM208, SIRT2, C1orf185, MAPK9-DT, BCRP8, UBE2T, SLC25A23, SNURF, XRCC5, ZNF574, JARID2, FGFR4, NDUFA3, JADE2, KATNAL2, VIPAS39, SMPD3, SYN3, INPP5D,
SPRYD4, ENSG00000244619, HECTD3, EXT1, AMPD2, ABHD5, TAF1C, LSM4, RPS27, OPRM1, LIMD1, OSTC, RNF138, ZSCAN5A, MIR378D2HG, VDAC3, C17orf67, MIF, BAZ1A-AS1, MEPCE, ENSG00000266865, ZNF564, PCCA, ENSG00000272657, HASPIN,
SPRY4, NAPA, BFSP1, SNX25, CCDC32, AC110285.5, CBX1, ZNF155, MFSD6, THAP4, NDC80, LINC02541, NIPA1, CBX3, COPS8, TEX48, TPP1, KLHDC9, PGLS-DT, SLC7A6, SPSB1, ARL4D, AC127002.2, RRAGA, ENSG00000259130,
PDCD10, LUCAT1, SNORD48, TMED3, CLN8-AS1, LSM8, PIGC, ILRUN, ABCF1, MCCC1, AC011815.1, ARFIP1, DCAF7, DNAJB12, TFCP2, WNT10A, ENSG00000229143, ELOA, GINM1, ARID5A, ENSG00000228432, MORN1, TRIM39, PIGO, TMEM268,
RCC1L, ZNF582-DT, TOP1MT, NRAV, RANBP9, SLMAP, SCAPER, ZNF862, PRKRA, UFC1, OCIAD1, BLOC1S3, STIP1, SLC7A11, CPEB4, AC012313.7, SHF, SNRNP27, ANKRD1, C8orf33, PEX3, MIR148B, EPHA1, UBXN1, ZC3H7A,
RCL1, IFFO2, ENSG00000270136, CENPL, LRRC46, ARHGAP18, SVIL, NDUFB3, WDR11, MARCHF5, CEP63, C19orf73, ENSG00000255663, U2SURP, ENSG00000228043, TM2D2, GLIS2-AS1, UQCC4, NEURL3, IPO11, AC104506.1, RAB14, ENSG00000230658, ENSG00000245910, DNAJC30,
PRKD3, TPRKB, IPO9-AS1, SUDS3, SURF1, AGFG1, HVCN1, CHMP2A, ABCB10, PLCXD1, CFAP90, ABCB9, RIOK1, ID2-AS1, AGAP3, NEMP2, TRIM37, ENSG00000250049, PDXK, MIR3663, HSF4, PDPR, ENSG00000230142, SPON2, PMPCB,
ARRB1, KEAP1, ARMH1, BFAR, UBE3A, AC010327.5, KIF18A, USP14, UNC45A, SMIM2-AS1, SIRPA, BRPF1, PTK7, ZFPM1, BEND6, ZNF331, AP001107.3, MOCS1, MIX23, CENPBD1P, TECPR1, PIGN, SCRT1, ZC3H3, NRL,
CSKMT, FBXO16, FEM1B, BMS1P4, AC098614.1, TMEM18, MIR762HG, ABCA7, SCAF1, FGD4, CNOT11, ZNF391, RABL3, MRGBP, CABIN1, MDM4, RAB9A, DNAJC3, HYCC2, ZNF56P, DNTTIP1, RIMOC1, ENSG00000268870, ABCE1, GPATCH4,
CREBBP, PPM1M, NR1H2, TEX30, ZC3H13, RNF145, PTDSS1, AL691403.2, ENSG00000236617, AC005342.1, ENSG00000271714, ATP6V1G1, MED21, WFDC2, AC245014.3, CHRNB4, PARP6, BOLA1, PDE8A, UNC50, PSMB4, ENSG00000224358, SCMH1, OXA1L-DT, BET1,
ENSG00000273269, SRCAP, TMA7, AC100791.2, RMND5B, GNAI3, STK11IP, TOMM34, LINC01600, ADAMTS14, ANKRD16, C1orf52, EPS15, MIR3195, PDGFRB, CYP3A43, ARF4, FER, LYST, GUCD1, XTBD1, ENSG00000279613, CPNE3, C19orf25, TRBV20-1,
TRMT2A, TSR3, STXBP1, MT1A, IP6K1, IQGAP2, SDF2, QTRT2, PITPNA, PDGFRA, ATXN7, RASSF5, PDZD2, PTMA, TADA2A, ENSG00000237786, ZFP37, EPOR, MRTO4, NEK2, CCNH, PRKN, GFAP, CCT5, FBXO31,
ELL, MIR34AHG, EEPD1, COMMD5, AC091979.2, DRC3, KHDRBS3, AC083900.1, WDR91, PHRF1, AL034548.1, PPT2-EGFL8, VPS37D, PWWP3A, HSPD1, ZNF225, KLF13, ALG10B, LOC107986277, DSP-AS1, MED18, RC3H1-DT, PIPOX, ATE1, ATL1,
CYFIP2, HNF1A, ENSG00000272752, SRC, PRDM8, PPP1R10, NPEPPS, ENGASE, TREX1, ISLR2, MRPL19, VPS37A, KIAA1671, ENSG00000253204, LCORL, ATP23, HSD17B8, AFAP1, PACSIN3, SEC11C, CCDC9, ATXN3, CEP15, PPP3CB-AS1, EXOSC6,
SNX30-DT, COX10-DT, PAPOLA, AC048341.2, AC024909.1, AGO1, ACOT6, ENSG00000230438, ZNF92, TTBK2, MED26, ADAM29, FAM193A, ARFGAP2, SERINC3, LRRC57, FBXL12, BASP1, AKAP10, TFB2M, CYP4V2, USP32, ATOSB, GSDMB, WDR70,
SLC5A2, RAD51, ALKBH2, DLGAP4, NCAPG, ZNF284, PBXIP1, MIS12, NDOR1, TCTN2, YTHDF2, ENSG00000261574, MCRS1, LINC00471, NPAS3, SPPL3, AL157371.1, IGSF10, FRG1-DT, BTG1, ENSG00000258999, SMIM20, ENSG00000273015, TENT5A, BLOC1S5-TXNDC5,
MIR4716, C10orf90, AC110769.1, CBX5, RINT1, TEAD1, SLC25A35, AARS2, E2F6, LINC02018, LINC02611, AC124067.1, CLPX, HACD3, HEMK1, AC020978.5, DAW1, MOGAT1, EIF2AK4, MRPS21, SMAD4, ABCC6P1, ENSG00000203804, COASY, NGLY1,
DNAJC16, MXRA7, NTAN1, RELN, THSD4, CBR1, ZSWIM3, CCDC47, PCID2, NOMO1, NHSL3, MIRLET7IHG, CSPP1, ZNF629, CAB39, PAK4, LGALS8, PLAT, ENSG00000283208, SGSM1, BUB3, FBXW5, OAF, SPATC1L, TMCO4,
HNRNPUL1, MPDU1, SEC24A, AL353708.1, SLC39A9, ANKS4B, MINDY1, UTP25, MTURN, ANAPC5, AMD1, ANKRD55, CIZ1, ENSG00000278013, HSPA4L, AC092807.3, RHBDF1, ZBTB37, ENSG00000263370, DCTN6, TRAPPC14, ZNF652, ATF2, AC098850.2, ABAT,
ODAD4, EEA1, GLIPR1L2, CFAP65-AS1, TP53TG5, RNVU1-3, PTPRM, SRSF5, RNA5SP399, UBR3, HIC1, ABCC3, ZNF394, INKA2, PHF7, LSM5, KNTC1, TVP23B, C2CD2L, DNAJC25-GNG10, TMED7, CCER1, IL1RAPL2, SMIM26, RPS17P6,
TAF9, CHEK1, EPS8L1, ENSG00000273106, RADX, SBF1, PDSS1, SH2D5, ZNF747-DT, AP2B1, GFER, CTU1, LINC01399, ENSG00000226242, MED4, GDE1, KRT10-AS1, ENSG00000258325, CCDC121, BCL6, NOG, LYRM9, DRC10, IARS1, KRIT1,
CNTN2, ATP5PO, PREPL, AKAP1-DT, PRDM10, LGMN, FBXO25, DPH1, TAF1, SNX2, ENSG00000264443, RNF167, SYNGR2, MTCH2, EOLA1-DT, ENO1, GPN3, QKI, ENSG00000277602, AC005013.1, SENP2, DPY19L2P3, PERP, POFUT2, HSPA1L,
CLUH, RBM47, GGA3, ENSG00000182621, SNAPC3, DYNLT2, NPAS1, GABPA, ZNF205, MTMR14, GNG5, HRH3, DDX17, HNRNPLL, ARHGEF3, ENSG00000233547, AC079610.1, KDM7A, MGAT1, MYH9-DT, BTBD19, STK3, FIP1L1, H3P1, SHARPIN,
LYPLA2, DYNLT1, AP001437.1, BBS7-DT, SNORA26, SLC71A3P, PTP4A1, ENSG00000276087, CABP1, ITPRIPL2, APOBEC3B, XPC, LMAN2, C2orf42, RIN3, ST7-AS1, ENSG00000263934, PRRT1B, CAPZA1, AC099508.2, LINC00240, NCBP3, ENSG00000239523, HMGN4, ST7-OT4,
ITIH3, ZZZ3, RAB33B-AS1, RN7SL1, ELOF1, TEX9, AP000769.2, HACE1, TOMM5, PSMD7, ZNF25-DT, BCL2L11, NOP14, ANO10, AP001432.1, CDH24, DXO, BRIP1, ATP5MJ, ENSG00000258230, PWWP2B, PPIF, CHCT1, ENSG00000144785, METTL8,
ENSG00000236021, CAPN7, IGLV1-47, CYB5R3, SYCE1L, PCYT1A, LINC02569, BX284668.6, ENSG00000253552, MGME1, ANKS1A, ZDHHC3, WRNIP1, SNHG11, NPRL3, ZNF569, CEP162, TMEM120B, CCPG1, CLSTN3, ANAPC11, USP19, EXTL3-AS1, ING4, JTB,
IL5RA, STING1, NCOA5, SLC4A1AP, AREL1, SH2D2A, PKNOX1, ENSG00000203761, AP001160.3, XAB2, ENSG00000268400, RPS8, ENSG00000224001, PPP1R37, E2F8, ORC4, SBNO2, ASPHD2, NORAD, RND3, PTPRN2, POLE, NFKBID, TK1, ZNHIT2,
MCM2, TPX2, DOCK7, DAXX, INTS4, COMMD3, DDX11L2, DCTN5, AC116021.1, ACE, COQ5, TGOLN2, DSP, GNMT, TTLL13, LINC02762, RADIL, CWC15, BICD2, ZNF652-AS1, HCP5, UQCRC2, MED25, PUM2, ENSG00000280028,
EIF2B5, BBS12, ABLIM2, GRPEL2, PNPLA3, UBR2, ESAM-AS1, EXOC1, CCNK, ENSG00000267084, SNTG1, PFKL, ATP10D, TRIM26, DYNC2H1, FAM204A, KANK1-AS1, FAM184A, PIGS, AC091062.1, AKR1C3, TUT1, ENSG00000277922, VANGL1, RNA5SP158,
BLOC1S1, SPRYD7, ENSG00000255254, SPRY2, DYNC1LI2-DT, DHDDS, G3BP2, RAB3GAP2, KIF4A, ZNF816, TIMM17A, APBA3, MRPL57, RPAP1, ATP5F1A, RNF141, FAM149B1, FOXA1, HSPA2, RNA5SP18, AL138831.1, PRDX6, B4GALT5, RHOC, DRG2,
AC134312.6, C3, DCAF11, EXOC2, ASS1, RAB7A, ENSG00000255507, AKAIN1, SMAD2, DEF6, ENSG00000264575, LMO7, RPL34, RAB27A, MYL12A, PKD1P6, CCDC148, MTCO3P12, ST3GAL1, ENSG00000215158, EXO1, CDH13-AS2, ENSG00000273571, LOC100287808, CBX4,
NFS1, ENSG00000258186, APOB, UBA2, TGFA, ENSG00000228839, PSMA5, SLC38A12, ENSG00000234233, CPSF1, NYNRIN, FKBP2, PCDH9, MITD1, ACOT8, LINC01968, UAP1L1, DLX4, GAN, TATDN2, TYMS, MEIS1, HARBI1, UBXN4, SFSWAP,
H2AZ2-DT, SPACA6, LINC03011, BLTP3A, DUS2, RBMXL1, MAPT, CHADL, PNPLA8, RSL24D1, HSP90B1, TGFBI, KMT2D, TM4SF1, RAB2B, FAM114A2, CCDC97, ENSG00000267261, MRPL50, ENSG00000255093, TATDN1, AC011445.2, ENSG00000236352, KCNJ4, RNF169,
NDUFB7, ENSG00000225727, TMEM74B, LRP10, SSUH2, MIR3180-4, C22orf39, TYMP, NR2F1, MAP3K21, VRK3, PELI1, ECHDC2, INVS, TAB3, GCC2, LMCD1, SEPTIN1, ATP6V1C1, NECAP2, MVD, CHD8, SAXO5, SEC61G-DT, ZNF304,
LCN10, KCNH1, G6PD, BRD9P1, RNF31, NOL4L, RPN2, PSMD9, MYL12-AS1, TTC38, ATF1, P4HB, FANCE, LINC02739, DYM, LMNB2, TPMT, METTL14, RABGAP1L-DT, FAAP24, RBM24, ZFP69, ACTN3, SMYD5, CYB5R1,
MIR191, AJ003147.2, SLC25A5-AS1, CHAF1B, LTF, MRPS31P5, RRP1B, ENSG00000239985, ZSCAN10, PDK4, MTERF2, PKP4, RNVU1-31, ITFG2, GNA11, SLC17A9, EXOSC8, ENSG00000145075, PPM1B, HEATR5A, EPRS1, ELAVL2, NIP7, LOC124900256, PES1,
AC132872.1, NIFK, AL627171.1, INPP5K, CRPPA, EFNB1, ANLN, APOBEC3F, DHX8, TMEM161B-DT, CEP104, ENSG00000253917, U2AF2, ZMPSTE24, AL807740.1, SNORD34, TSHZ2, GLTC1, THOC7, MYRF, USP15, AL450267.1, DIXDC1, RPS25, CHKB-CPT1B,
SLC75A1, DCDC1, EXD3, ENSG00000236153, MDM2, ENSG00000214900, ENSG00000224032, EIF3I, TUBB2B, MSANTD2, EARS2, ALKBH1, TRIP11, ISG15, SLC25A11, CACNB3, NUFIP1, C6orf47, LINC02028, PPAN, AC026191.1, CCT6P3, CEP295, DOCK4, SLC25A39,
AC005332.4, TRIAP1, RPH3AL, NR2F6, IFT70A, ENSG00000254554, GSK3A, SMC1A, USP34, ENSG00000227036, HPS6, SEMA3F, OTULIN, PLBD2, UGP2, KLHL26, MIR5696, MOCS3, HEATR3, NBPF15, CDS2, RUSF1-DT, ENSG00000255182, ENSG00000259699, UBASH3B
